GO term: nicotinate transmembrane transporter activity
Species: Sus scrofa
Database: Gene Ontology annotations
Description: Enables the transfer of nicotinate from one side of a membrane to the other.
Identifier: GO:0090416
Parent terms: is a monocarboxylic acid transmembrane transporter activity
Aspect: molecular function
Evidence codes: IEA electronic annotation

Genes annotated directly (2):
- SLC22A13 (solute carrier family 22 member 13): enables, IEA
- SLC5A8 (solute carrier family 5 member 8): enables, IEA
